Organism: Schizosaccharomyces pombe
Source: Gene Ontology annotations
Aspect: molecular function
Evidence codes: IDA direct assay; IEA electronic annotation

Genes annotated directly (1):
- jmj2: enables, IEA

Shown not to apply (1):
epe1

Further genes annotated to more specific terms (5):
- epe1 (Jmjc domain-containing protein Epe1)
- lsd1
- lid2
- jmj3
- lsd2

GO term: histone H3 demethylase activity
Catalysis of the removal of a methyl group from a modified lysine residue of the histone H3 protein. This is a dioxygenase reaction that is dependent on Fe(II) and 2-oxoglutarate.
Identifier: GO:0141052
Parent terms: is a histone demethylase activity
Child terms with annotated genes: histone H3K4 demethylase activity (4); histone H3K9 demethylase activity (3); histone H3K36 demethylase activity (3)
